Organism: Homo sapiens
Source: GTRD 20.06 (part 16 of 18)
Method: at least one ChIP-seq meta-cluster of the factor in the promoter, -1000 to +100 bp from the transcription start site

Bound genes, continued:
PACSIN2, AC093843.1, ENSG00000242151, ZFPM1, ENSG00000240271, PSMC6P2, DHPS, TTLL11-IT1, ALKAL1, GALNTL5, MIR4648, VSTM4, ENSG00000271919, ENSG00000261437, ENSG00000236094, LINC02075, PPP2R1A, BFSP2-AS1, LOC105370047, LINC01397, RNU6-1066P, PSMG1, AL353699.1, ENSG00000241383, RPL31P49,
LIPH, PHLDB2, ENSG00000258959, MIR548AV, AL589765.6, LOC101929718, AC015795.1, ENSG00000264772, TRAPPC11, RNU4ATAC, EYS, EI24, KRT223P, LOC105371129, SENP2, RAET1E-AS1, ENSG00000224484, HOXA-AS3, MRPS27, ENSG00000223479, RAB27A, SV2B, ENSG00000248578, AC013799.1, RNU4-13P,
ENSG00000234207, ENSG00000253670, GHITM, ENSG00000254305, AC135050.4, AL139241.1, AC025580.3, GTF2H4, AC126365.1, THBS3-AS1, ATAD3A, MIR2113HG, SMIM29, TMEM81, MTHFS, ARRDC4, ENSG00000239911, WARS2, PRKCH-AS2, ENSG00000279747, RNU6-996P, AL390294.1, AC011700.1, ODF2, ENSG00000196656,
RPL13AP22, AC106870.1, ENSG00000230630, ATP5F1AP3, AL356387.1, MIR6512, KIF12, ENSG00000232204, NSMCE1-DT, AC093799.1, LINC01089, GRIN3B, ENSG00000280423, RPLP1P3, SDK2-AS1, ENSG00000257865, PPP4R3B-DT, PPP1R12C, LINC00880, PRMT7, SUMO2P12, OR5BE1P, ENSG00000250474, AC099541.1, RNU6-504P,
UBTD1, AC009464.1, LOC124906148, RPS6KA1, GATA5, PGLYRP3, LIN28B, LBX2-AS1, ENSG00000241815, ZCCHC3, PFN2, AC245164.1, AC092118.2, ENTREP3, HHAT, SPATA31F1, ABCB8, LINC00879, CDKN2B-AS1, YPEL5, ENSG00000205682, C1orf167, TTC36-AS1, RNU6-1300P, UCP2,
ENSG00000218996, GPS2P2, ENSG00000251038, SMG6, ENSG00000277599, PRPSAP1, MIR6076, MIRLET7IHG, HFE, CSN1S1, AC107398.3, PRRT1B, MAP3K1, MIR626, TNRC6C-AS1, VCPKMT, ENSG00000200304, FERMT2, LINC02982, LOC100422204, MAP4K2, ZFAND1, GTF2IP4, OPRK1, ENSG00000248365,
LINC03002, RNA5SP217, ENSG00000283576, MIR125B1, CHKA, LINC00604, AC092720.1, EEF1DP7, RNA5SP342, AC008659.1, TDH-AS1, AC108868.2, ENSG00000271284, ING5, AC092813.2, RPL31, TMEM205, ENSG00000218732, AC092546.1, AC127024.3, ADAR, ENSG00000273782, RPTOR, EAF2, DONSON,
CEBPG, PARS2, AC003965.2, ENSG00000254953, TRBVB, ENSG00000258493, ENSG00000227779, NBEAP2, COL18A1-AS2, SLC22A24, ENSG00000213197, AP5B1, ENSG00000248229, ENSG00000248162, RAB43, ENSG00000251015, OR4C4P, AC004801.6, RPL22P2, ENSG00000261439, AC025423.1, RPL7AP83, AL133304.2, ZNF793-AS1, ENSG00000248452,
ENSG00000279363, EFNA5, ENSG00000279500, ENSG00000279043, AL135934.1, FBXO6, LOC105379292, SETP6, VNN1, AC022960.1, OR4P1P, OSR1, ENSG00000213724, TMEM47, PAH, ENSG00000227087, ENSG00000279995, AC084876.1, TAS2R6P, MAPKAPK2, HNRNPA3P16, TCOF1, ERGIC2, AC037459.3, AC115102.1,
ENSG00000237493, AL139021.1, GARS1P1, ZNF497, TMEM229B, SRPRB, AC007114.2, FKBP2, PIN4, DNAJC8, COLEC11, RNU6-271P, HECW1-IT1, CLCC1, LINC02756, AC013451.2, LOC102724023, KCNV1, BLACAT1, RNU6-364P, CTAGE7P, SLC39A8, MIR6801, TYW1B, SPEN,
SEC24D, AC087286.1, RGS4, RNU6-1113P, FOXK1, FAM193B, ANKRD20A3P, CAMK1G, FYB2, LIFR, AC007383.3, ENSG00000266950, RPS6P11, PLCB2, COBLL1, CLN3, RNU6-718P, AC048341.2, NDUFB5, POP7, SNORD114-13, ENSG00000254054, ENSG00000232044, IQCC, LINC00364,
OR7E2P, RN7SL218P, PRDM6-AS1, ENSG00000232229, RMDN1, ENSG00000231210, AOX1, PODN, AL392046.1, RNA5SP412, H2AZ2, ZNF654, LUZP4, LRRC40, LINC01169, TUBA3FP, TMED3, RPS4XP3, POLB, CLIP2, ENSG00000249986, ENSG00000231293, STYK1, IFIT3, ENSG00000263343,
AC009065.7, PLEKHB2, ZNF620, ENSG00000229886, MIR600HG, NAA38, TAF13, AC004832.4, TJAP1, MED13, HKDC1, PABPC4-AS1, RPL7L1P10, EHMT1, ENSG00000217897, HLA-F-AS1, LINC02915, LOC124900318, S100A14, ENSG00000181135, PI3, CDKL4, ENSG00000253653, ENSG00000249539, AC019131.1,
RPL21P20, ENSG00000260545, LCEP2, ENSG00000254829, TPRA1, AP003393.1, ENSG00000283141, VPS35, NDUFA5P7, ENSG00000233205, AL021707.1, AC078929.1, AL021707.6, ANK2-AS1, ENSG00000277269, ENSG00000237550, LOC100422188, ENSG00000238022, ENSG00000260233, DNHD1, PWWP2B, SNORA74B, MIR210HG, COG4, ENSG00000279352,
ZNF486, AC010834.3, DUX4L8, ENSG00000232200, SHISA7, ENSG00000224758, RNA5SP45, APOBEC3G, LOC100418961, AC079305.3, F12, TCEAL9, FABP5P6, VASH2, ALOX12, PLEKHM2, ENSG00000233590, TRBJ2-1, AC002398.1, TRIM74, MIR6509, RNU6-107P, NLRP2, ENSG00000229421, COLGALT1,
AP001437.1, EBLN2, KAZN, ENSG00000267022, SYT4, ARSD, TRIM55, AMFR, ENSG00000250982, AC092171.4, ENSG00000064489, AC005538.1, AL450313.1, MRPL17, EMP1, ENSG00000233747, SS18, AC004948.1, ENSG00000259421, ENSG00000231711, ENSG00000214743, KCNMB3, AC009970.1, MIR4444-2, OSBPL9P3,
RNU6-337P, ZNF560, IRF6, AC006296.1, ENSG00000258503, CTCFL, AGT, ENSG00000272170, COQ8B, LOC101928009, MLST8, AC103808.3, OR55B1P, AC136188.1, AL158166.1, ANKRD37, SLC9B1, IFFO1, MMP20, SHCBP1, TRGV2, ATRN, RING1, ENSG00000244493, ENSG00000258048,
TRCG1P, LINC02251, CA4, ENSG00000231454, RNA5SP163, ANKRD17-DT, AC022098.2, ATP5PD, RPL9P3, CDR1, STMP1, ENSG00000267076, LINC00114, KIRREL3, ZBTB20, ENSG00000226756, LINC02941, LNX1, ABCA11P, ENSG00000256311, IL20, MAVS, SPDYE3, PEX1, CACNA2D3,
MIR485, KRT37, GABRR2, MED23, TCAIM, TIMM17A, AS3MT, ENSG00000228590, ITPKA, ENSG00000235415, LMOD1, ENSG00000261278, ATP6V1B1, GET3, ENSG00000248238, MGC16275, TRBJ1-1, AC021785.1, HLA-DQB1, ENSG00000256557, SLC39A12-AS1, CTRL, ZBTB9, TOP3A, AC006116.6,
C2orf15, G3BP2, GPR82, TGS1, LINC01924, RN7SL782P, LOC124906381, AC126323.6, ENSG00000248288, SMIM22, ABHD17C, AC020703.1, TRBJ2-3, GTF2IP5, CYBRD1, MIR3920, C1orf87, SLC35E4, IFITM3, ENSG00000220949, MIR6868, PARP4, IL23R, AC024619.1, AIG1,
KDM7A, LOC124900181, NLRP13, RNF146, CCT4, ENSG00000234629, PRNCR1, ENSG00000272374, AC010132.4, MTATP6P8, LINC02139, DEFB135, BEGAIN, ENSG00000274949, AP001893.3, RNU6-1281P, PCID2, KCNC2, ICMT-DT, CSTF2T, PABIR1, PIP4K2A, KCNK5, AVPR2, CADPS,
SNORD55, PSMC1, ANKHD1-DT, ENSG00000207922, MFSD6, GUSBP5, KIDINS220, SFXN4, ENSG00000279983, METTL9, DLGAP4-AS1, RPL7AP55, MTND4P33, FAIM, ENSG00000239517, ENSG00000238063, WNT9A, MIR6068, ENSG00000267199, ACAP1, UGCG, AC023034.1, CPD, SOX18, RNA5SP330,
SAMD10, SLC48A1, ENSG00000254509, COL6A6, IGLV2-33, LINC00316, ENSG00000237380, B3GNT7, AC067960.1, TRPC4, ENSG00000262730, KRT18P9, UNC119B, C6orf132, TSEN2, PRSS46P, ANGPTL4, ENSG00000189002, COG8, KDELR3, RNU7-154P, AC010618.2, AL353581.1, AF107885.2, ZBTB46,
ENSG00000236347, PRPF6, KRT81, ENSG00000226405, MROH9, SIM1, CYP1A2, GYS2, AC021594.2, AC009951.5, FUT1, ZNF213, BARX1, LCA5L, HTR5A, AP001458.1, ENSG00000279354, FTSJ3, BIRC2, H2ACP1, TFEB, PKN1, KRTAP9-4, ENSG00000278865, OGFRL1,
IL17REL, SLC22A10, GBX2-AS1, CYP4F11, LINC03129, ABTB1, PRICKLE2-AS3, DUSP14, SH3BP5L, BTBD16, ENSG00000275395, WDFY3-AS2, LYL1, ZNF564, SETDB2, LOC100419762, MS4A15, TXNDC5, N4BP2, VRK3, SMIM36, FBXO32, RNU6-354P, LOC105371956, ENSG00000283529,
SMIM7, OR2C1, LINC00563, AC007566.1, MIR1231, ENSG00000225446, ENSG00000260271, SNX30, SPACA9, ZNF385D-AS2, LOC124900209, ARPIN, LOC105375523, SCG5, RPSAP11, AP003973.2, ENSG00000265750, CETN3-AS1, ZSCAN2, IL17RA, FAM86KP, MIR1322, INPP4B, ENSG00000280305, RBM43,
ENSG00000233129, TIAL1, ENSG00000260031, ENSG00000257191, ENSG00000220666, MIR4256, ENSG00000270499, RN7SL217P, ENSG00000224786, ENSG00000251107, AC090607.5, PDS5B, ENSG00000245322, AC006116.5, UNC119, AP001604.1, ENSG00000205360, LINC02307, ENSG00000249293, ENSG00000283246, ENSG00000278877, LRATD1, RNU4-18P, LINC01878, PI4KA,
AC006435.3, SMTN, MOB1AP1, SPDYC, ENSG00000279040, ENSG00000239899, MYH2, ENSG00000226535, MYBPHL, ENSG00000267370, CCDC138, TADA2A, ITM2A, CR2, PSME1, INTS15, ENSG00000228702, CAV2, HSD11B1-AS1, ENSG00000233943, ENSG00000259130, RNA5SP69, TRIM34, LINC02641, EFCAB12,
ENSG00000262651, IFT70A, DFFBP1, KIZ-AS1, TBX3, ENSG00000231906, CACNA2D4, MS4A7, MOV10, CDK11A, USP31, ASB5, IGHVII-22-1, ESRRA, UMPS, OR7E47P, ENSG00000257254, AMBRA1, KMT5C, AC108097.1, LINC01892, OASL, USP19, RPL18P1, ENSG00000279063,
TPST2, PNISR, RNA5SP126, TMEM106A, NKAPL, CYCTP, ZNF423, VDR, TPK1, ENSG00000213453, LOC101929998, PACSIN3, LEUTX, CALR, CSPG4BP, ENSG00000278744, TCL1A, POM121C, ENKUR, AL008636.1, ENSG00000255330, PLAAT3, ZAR1, DHX8, MCFD2-AS1,
AP001432.1, ENSG00000223734, CCDC187, GTF3AP2, ENSG00000261575, LOC105375888, ZNF346, RN7SL569P, ENSG00000248459, SBF1, OR10J8P, GNG7, AC004920.1, ENSG00000231916, ZXDC, TRBV7-1, LOC124900508, CHMP1B, GUCY2C, RNU7-104P, SNORD113-7, AC002401.4, ENSG00000265257, ENSG00000225678, LOC100288001,
AF106564.1, SPACA1, PPP4R3A, ENSG00000254818, AL159169.2, RPS14P6, ENSG00000231362, DEXI, CALCOCO1, ENSG00000223973, DHX40P1, ACAA2, GFM2, RPL34P35, TRMT112, FAM32A, AC011731.1, SLC11A2, ENSG00000252762, NBR1, OR8J3, AL162726.1, ENSG00000254779, MIR6769A, VN1R34P,
NCAPH2, LRRC37A11P, ENSG00000262518, GSTCD-AS1, ENSG00000260157, RNU11-2P, LOC124904582, ENSG00000255465, TMEM254, KDM5C, TMEM135, SCARNA16, IGHV4-4, MIS18A, ENSG00000229289, ZNF229, NF1P1, ZZEF1, ENSG00000257839, ENSG00000236762, RNU6-1020P, AC093620.1, HSPA12A, AL360169.1, ENSG00000259096,
LINC00304, ENSG00000213785, AC025465.4, AC008280.3, ENSG00000120341, ALG1L1P, ENSG00000279678, DFFA, BPIFA2, RNA5SP353, LINC02958, LRRC1-DT, RNA5SP25, ENSG00000259844, UCN, RPL14P3, ENSG00000267346, DYNC2H1, IQSEC2, LINC02098, SEPTIN1, TPT1P3, ENSG00000268754, ITGB2-AS1, ENSG00000237687,
C17orf107, LINC01717, STARD4-AS1, RND1, ENSG00000270512, CTSD, RPL7P33, AC120498.9, MYL6, SAP30-DT, CARS1-AS1, LOC285638, MCHR2-AS1, ENSG00000243674, IQANK1, hsa-mir-1253, LOC101929372, ENSG00000266673, EEF1A1P4, SNORD3P1, TMEM268, MSL3P1, VRK2, ENSG00000249372, ENSG00000223716,
ENSG00000217527, ENSG00000262587, HBG2, AUTS2, ENSG00000279850, SNORA48, FP325330.2, NAXEP2, ENSG00000227163, PSG11, ENSG00000260174, LRRC51, RPL39P16, SNORD115-48, TRAV29DV5, RNF223, ENSG00000271313, ENSG00000233829, ENSG00000250099, AP003306.1, ENSG00000251279, AL445248.1, UBE2V1P10, AL136376.1, ATF6-DT,
ENSG00000227243, AC023824.1, IGLC5, CYP3A4, RNU6-716P, ZNF611, KPNA4, ENSG00000255427, EPHX2, ENSG00000228485, RBBP7, MIR181C, AC093152.1, LOC105375233, LIF-AS1, AC016027.3, RPL19P13, IGHVII-28-1, PABPC1L, ENSG00000258765, HSD11B1, HERC1, KIFAP3, AC104534.1, PIM3,
ENSG00000277913, ENSG00000238344, DTX4, GCSIR, CPAMD8, ING2, APEH, ENSG00000280046, AC093833.1, ORC4, GSTA2, ENSG00000236751, ENSG00000223006, ENSG00000231404, RAB40B, ENSG00000259340, ENSG00000255556, RPL26P16, LINC01251, ENSG00000266969, COMMD10, ENSG00000228839, NAMPTP2, COX7BP4, CCDC180,
TNPO1, GTF2IRD2B, ENSG00000228616, ENSG00000274666, AC007349.1, RN7SL253P, TMEM203, TRMT2A, ULK4, LOC105372480, AC007663.3, ENSG00000145075, AC008937.1, LOC105372061, PSG2, HSDL2, ENSG00000259738, MIR505, SAMD13, RN7SL459P, LINC03140, KRT41P, ENSG00000254596, RPL5P29, AC007849.1,
RPS21P7, RN7SL328P, MIR548AC, ENSG00000226810, LOC124900562, MIR4804, GRXCR2, MTND4LP9, NDUFAB1, LHX6, ENSG00000251526, AC104365.2, ENSG00000224666, RPL22L1, ENSG00000223605, TUBA4A, ENSG00000273851, CHAC1, RNU4-23P, ENSG00000278934, ENSG00000230769, KRT1, PGLYRP1, RPL21P40, SNORA51,
RNU6-1294P, RNY1, RPS10P31, LCE2D, AC010776.2, LOC100129434, CHGB, DDX55, PKM, SGSM1, SMIM19, ENSG00000270504, AC133540.1, NAPEPLD, RPL13P4, ENSG00000103472, ENSG00000232807, C2orf68, AL356299.2, ELAC2, TSSK1B, MID1IP1, ENSG00000226790, AC108472.1, COQ7-DT,
BLTP2, LINC01356, ENSG00000260455, BRD10, MIR619, ENSG00000266932, CYP3A7, ZBTB20-AS4, AMPH, PDK1P2, LINC01639, ENSG00000244124, LRRC26, ENSG00000282988, AC124301.1, GRK5, CREG1, IGKV6D-41, KRTAP12-3, AL031670.1, SPARCL1, ENSG00000259409, ENSG00000223398, AC106739.1, RN7SKP12,
IGHVII-30-1, LINC01608, ENSG00000254114, ENSG00000225850, MICU3, SMAD3-AS1, TPRKBP2, RAB24, LLPH-DT, MRPL11, TMA7, ENSG00000237379, LINC02464, ENSG00000224415, AC017083.1, ENSG00000277320, AL390962.1, MARCHF10-DT, CYP4F8, C6orf120, COL10A1, MPP3, TC2N, RFT1, ELSPBP1,
ENSG00000268107, H1-4, CAMK2N2, FAM86HP, AC233702.7, RNU6-602P, GPR162, H1-3, RNU6-389P, MICA, HSPB7, C3orf22, ENSG00000254735, ENSG00000255527, TEN1-CDK3, PIGPP4, ENSG00000248015, MYO9B, RNU6-312P, LOC101928596, INTS6L, AC068196.1, LOC100506405, ENSG00000279304, TRIM37,
OVAAL, ENSG00000251003, LOC124904795, AP002856.1, TMEM213, SLCO4A1-AS1, MIR541, SNORD35A, LINC01347, AC106789.1, ENSG00000232848, ENSG00000269110, IMMP1L, ENSG00000272556, ENSG00000256779, HIRIP3, LRRC8D, TLCD5, RNA5SP266, LZIC, AC007879.3, MIR548AE1, MIR5697, ZNF772, CCDC24,
NELL2, GLI3, HBS1L, ENSG00000225984, ENSG00000279434, ABHD10, CHRM3-AS2, NUDT12, ENSG00000262352, ENSG00000213067, KRT16, DIP2C-AS2, ZBTB35, CSKMT, RN7SKP30, AC034206.1, AP000942.2, LINC02429, MTND5P23, CHRNG, ENSG00000241103, ENSG00000227215, SNHG18, ENSG00000254479, GPM6A,
SLC35B3, ENSG00000224967, RPS15AP18, SOAT1, HECTD2, AL590408.1, AC117834.1, ZNF496, CHCHD1, RN7SKP289, ENSG00000236274, DPM2, GNAI2, ENSG00000215117, AL645608.2, HAUS1, NDP, MIR4439, ENSG00000236118, RPL21P56, RPLP1, ULK1, ENSG00000231467, AC090360.1, ARID3B,
RNU6-1143P, SOX5, PENK-AS1, LMNTD2-AS1, RPS11P4, ZNF684, PRSS35, ZNF836, AC107029.2, ENSG00000228322, IL20RA, NISCH, RNU6-1094P, C12orf57, GRIPAP1, IL17D, KCTD15, MUC7, OR13C8, SYT7, ENSG00000234311, TFAP2E-AS1, SLCO3A1, AC093083.1, AC135166.1,
SNRPA1-DT, LINC01915, AC090922.1, LRRN1, ATP6V1E1, LINC01906, FKBP11, KRTAP10-5, CLIC5, ERN2, SOWAHC, ENSG00000280426, NPIPB2, CCL27, AP003472.2, LOC124900527, ENSG00000253067, ENSG00000232618, OR10J9P, ENSG00000283446, ENSG00000282855, XRCC5, CT45A11P, SCOC, ENSG00000270160,
AC090844.2, UBE2Q1, ENSG00000250071, RASA2, NR4A3, TBK1, ENSG00000238251, RN7SL144P, WDTC1, ENSG00000279403, RN7SKP23, RORA-AS1, ENSG00000277689, ZFHX4-AS1, AC018926.3, LINC02728, NXN, TRAV20, NDUFC2-KCTD14, ENSG00000261147, RCHY1, SEPTIN11, VESTAR, OR51J1, RNU6-1190P,
ENSG00000279117, NARS1, NF1, DPPA3P7, AC114550.3, THAP3, IFITM3P2, ZFAND6, AL772155.1, ENSG00000234648, WWC1, ETFRF1, CHTF18, AL160291.1, ZNF75D, MRPS18B, GBF1, ENSG00000213956, DEFB131B, EXPH5, ENSG00000233105, DAZL, DAZAP1, USP6, TAS2R2,
TIMELESS, EIF6, LOC124900211, ENSG00000236953, ENSG00000270344, AP000439.3, ENSG00000255155, RNU6-1098P, ENSG00000265460, SLC6A16, DCP2, ENSG00000124224, OR7E8P, ENSG00000235182, RN7SL743P, LOC391768, ENSG00000248574, ENSG00000250546, MIR548AA1, MIR4524A, ENSG00000261810, DLL3, HECA, AC026202.3, ENSG00000223612,
ENSG00000227873, EEF1AKMT3, ENSG00000230551, RNU6-329P, SNHG31, KRT71, ENSG00000253125, RNU6-575P, B4GALNT4, AGMO, MAGEA10, ENSG00000177173, AC005597.1, PHB1P9, RHOXF1-AS1, ENSG00000224637, CCDC159, MAOA, ENSG00000246596, LEP, PSMD14, AC009154.1, ENSG00000280122, ENSG00000235609, SNAP23P1,
TCAM1P, NEIL3, REM2, AL392089.1, CELSR1, TSGA13, ENSG00000244381, TADA3, RNU7-50P, AC026620.1, ADNP, COA5, ENSG00000257288, MAP4, LOC124905013, ENSG00000241695, SPRY4, ENSG00000244541, AC007278.2, ENDOG, RNU6-64P, AC010735.2, AL162725.2, ENSG00000235280, LINC01898,
UBE2G1, PRCPP1, ENSG00000234664, AAR2, CCDC150P1, ENSG00000234036, ACOX2, ENSG00000258892, AL160153.1, DISP1, NBAS, AL138963.1, CCPG1, RPPH1, ADORA2A, PRKCH-AS1, ENSG00000213189, BCL2L10, MYO1B, CHRNE, AFAP1L1, ENSG00000230789, COL9A3, SLC31A2, SNORD17,
AC026726.1, GPX4, AL117379.1, ECEL1P2, MIR4435-2HG, BAG3, ANKRD42, CLEC3B, POU3F4, KRT19P1, OR5J7P, ZNF45, RNA5SP168, ZNF718, USO1, NDUFS5P1, ZNF606, NT5DC3, RNA5SP72, MAGEA11, ENSG00000253111, ALG1L2, RNA5SP79, ENSG00000281657, RNU4-29P,
CCDC162P, ENSG00000259589, CNDP1, ENSG00000239944, CTSK, NIPAL4, RN7SL416P, SNORA19, ZFP3, AC096947.1, CTSO, PYY, MIR8059, RPL7AP81, TBATA, HEY2, FAF1, LINC02889, ENSG00000231409, AC027801.4, AC092675.1, PPP1R11, RN7SKP263, AC027307.1, ENSG00000238268,
CD2, NBN, MIR3679, ENSG00000236636, APMAP, MIR941-1, ENSG00000213964, PLCH2, RNU7-194P, ARAP1, TEX50, SNAP47, C1orf232, LINC02076, NBDY, RASL10A, AL135960.1, MSS51, ENSG00000280354, SCUBE1, HPGDS, ENSG00000279430, ENSG00000279128, CRKL, TDRD10,
MTND6P9, AC006357.1, KDM4D, MTND2P28, AKR1C1, RHOBTB3, GRIP1, LINC02107, MRGPRX5P, SPATA31A7, TMEM87A, MASTL, MMP24OS, MIR4499, TSPAN10, S100B, MAP7, ENSG00000219993, LYPD3, MDK, AC087477.5, RNA5SP96, RPL18AP2, AC023051.1, DEF6,
LAMC3, MSR1, ENSG00000280349, TMEM238, ASTN1, TNFRSF1A, AC104365.3, ELP6, TDRD5, ENSG00000254765, AL035078.3, CCDC39-AS1, AC002480.1, ENSG00000236583, AL096803.4, LOC124900406, ANKHD1, SEC31A, SLC4A3, UPK2, RN7SL381P, CT45A3, MTCH2P3, LOC105371240, AC019183.1,
RNU6-148P, ENSG00000196826, LINC01885, MIER3, CCDC154, ENSG00000200475, AC012291.2, MRPL35P2, PDLIM3, ENSG00000264920, ZNF474-AS1, ENSG00000273299, TMED5, CDH3-AS1, ENSG00000278928, ENSG00000235489, CFAP141, SLC25A36P1, MAG, ENSG00000265451, ENSG00000257520, ENSG00000232793, ENSG00000279483, IFNGR2, RGS14,
PCNX4, HERC2P3, CDH6, PITPNA, ENSG00000227358, LSM14B, SHPK, ENSG00000251322, CD55, PIGW, SYMPK, SHISA2, RARG, MTCO2P5, RNU6-560P, CCN5, WNT5A-AS1, RNF138P2, MIR603, AC015574.1, ENSG00000176007, AC137936.1, STX18-AS1, ALDH8A1, LOC101929457,
SNORA69, LINC02639, ENSG00000271455, KIFC2, RNU6-854P, ARRB2, ENSG00000233707, ENSG00000230122, AC008115.1, AC091962.1, SPATA46, N4BP3, ENSG00000232633, AC104758.2, ENSG00000230682, SYS1-DBNDD2, RNA5SP344, ZNF680, AC073326.1, ENSG00000259531, TTBK1, ZNF205, DNAJA1P4, PLIN5, ST8SIA6,
CENPQ, COL13A1, LINC01217, PCDH8, ENSG00000244036, AC092436.3, ENSG00000280024, ERCC3, ENSG00000214976, ACOX3, RNASE3, MTCYBP22, MYH11, RPL19P19, LINC01126, RPL23AP55, PIBF1, DYNC1I2P1, CEP290, RNU2-65P, LOC105370997, AC025918.1, CARD19, CACNG8, DLG1-AS1,
ENSG00000225585, C15orf32, LDLRAD3, ENSG00000261606, PLEKHG2, ENSG00000267436, IER3IP1, MTND1P12, RFXANK, LHFPL6, ENSG00000261208, NELL1-AS1, NLRC4, NPAS3, ENSG00000233821, MIR548XHG, AC025174.1, FAM229B, PPP1R3C, ENSG00000280283, RPL21P57, ENSG00000179141, C11orf98P1, TSSK3, ENSG00000248966,
SNORA47, YBX1P9, SLC25A18, MGST2, C1orf174, PKN2, RNASEH1, MIR101-1, ZNF621, AP000943.1, TUBB4BP1, LINC01524, AC004054.1, PSMC3P1, LOC392787, RPPH1-3P, ENSG00000226247, LINC02054, ENSG00000263551, FGFBP2, ENSG00000235151, ENSG00000223509, MANF, ENSG00000252211, CLCN6,
SLFN11, AZU1, AC009229.1, ARSI, NDUFAF2, AC008982.2, NAA80, DMTN, ENSG00000232873, WNT2B, ENSG00000231952, ABI1, AHRR, RNU6-185P, ENSG00000257360, PTBP2, TMEM274P, CHAMP1, MIR4662A, PRSS59P, ENSG00000242163, ENSG00000231544, LOC124904986, FERMT1, KRT83,
ENSG00000258506, NEO1, AL359258.2, FBRSL1, IL17RD, AC012676.3, ENSG00000249359, AC008011.2, LOC100420658, PKP3, ENSG00000258901, ENSG00000233263, RCAN1, HHATL, ENSG00000184220, ENSG00000283332, ENSG00000229167, LMO7-AS1, HMGN1P14, ENSG00000233782, ENSG00000270767, PLS1P1, CASP14, ZNF518A, SATL1,
MTCO2P1, AC105389.1, AL157871.5, ENSG00000227992, ENSG00000228572, AGGF1P6, ENSG00000250213, AL049829.2, FTLP19, CSMD2, LOC124903931, PSMA2P3, HIGD2A, AC103996.2, ENSG00000276960, TTLL10, DPPA3P11, MTND6P3, SUGT1P3, COX5A, CNIH3-AS2, IL15, ABCF3, MIR1255B2, ENSG00000259349,
CYCSP23, LBX2, GREB1L-DT, LOC124900329, BMP3, CHMP4C, ENSG00000256582, KANSL1-AS1, BRK1P2, KPNB1, TBR1, RNU5B-4P, ENSG00000228459, SLC4A5, PLEKHA1, OXER1, ENSG00000270343, ARCN1, LINC02383, ENSG00000259635, RNU6-551P, RNU6-1322P, ENSG00000239523, ZNF567, PALM2,
SNORD115-4, ENSG00000248161, SNORA63C, AC011595.2, ENSG00000223787, ENSG00000270673, BACH1-IT3, AKAP5, SIGLECL1, AC008738.7, ENSG00000254850, AC012313.7, LINC00662, MIR4307HG, TIPIN, LOC392145, USP14, APPL2, AC002558.3, ENSG00000256748, ENSG00000229221, KIR2DL3, DSC3, LINC01755, ENSG00000283515,
ENSG00000280335, AIG1P1, GCNAP1, LINC03019, PCM1, ZNF692-DT, OR3A4P, LINC02133, ENSG00000259918, ENSG00000279010, PSMC3IP, AL355336.1, SAXO2, AIMP1, ZMYND15, RSRC1, ENSG00000236062, STPG2, LINC00240, ABCG4, GPR107, AC025187.1, JUNB, ENSG00000254271, LOC124906135,
MIR4744, SNORD10, ENSG00000249942, POU5F1P6, AC242426.3, ENSG00000270330, TMA7B, ENSG00000232734, LINC01873, AC127496.3, ENSG00000225530, ENSG00000270610, AC092953.2, ENSG00000255230, IGFBP3, ENSG00000259316, RPS3AP54, PRM3, LOC100419913, TEX101, AC091588.1, AL139327.2, AL110115.2, ENSG00000172971, ENSG00000251550,
ENSG00000235742, ZDHHC6, C1RL, ASCL2, TCF3, RNU6-437P, ENSG00000258440, CPOX, AC133528.1, AC008906.2, OLFML2B, ENSG00000253603, TLE7, AC118755.2, PINK1, ENSG00000237138, ENSG00000274817, ENSG00000226819, ATP6V0A2, CAMK2D, RAI1, IGLV7-43, RPPH1-2P, LINC02235, ADAM20P1,
MIR4769, AL591623.1, AC022211.1, ENSG00000276868, ENSG00000267740, ENSG00000234626, PHOX2B-AS1, ENSG00000258415, RN7SL788P, VGF, LINC02818, LINC01992, NT5C3B, MTCO2P11, NEXN, AL160413.1, ORMDL3, ENSG00000226117, MIR4790, OR7A5, PARP4P2, ZNF860, RNU7-43P, ENSG00000258384, F2RL3,
MIR4639, OR2J3, RHBDD2, ENSG00000234961, RN7SL96P, ENSG00000229207, CCL18, PCSK6, RPS20P25, ENSG00000232627, NPL, IGHV3-64D, EIF2S3, MCCD1, SLC2A5, AL136361.1, SELENOV, LINC02954, RNU6-1213P, LOC105377853, USP44, TLR5, ENSG00000280345, RNA5SP321, ENSG00000219453,
AC023510.1, BRAP, AL009050.1, ENSG00000224933, CHP2, PLXNA4-AS2, ENSG00000271874, KRT18P51, LRP12, LINC02877, PAPOLB, ENSG00000279745, ENSG00000283367, ENSG00000227159, TCTN2, AC106886.3, ENSG00000224920, UBXN10-AS1, PCK1, ENSG00000259910, AFP, LOC100422287, ENSG00000267736, PNMA3, MIR1227,
NUDT2, ENSG00000224702, ENSG00000250347, ENSG00000280607, PRDX6, ENSG00000279340, AL591848.4, CAMSAP2, ARG1, ENSG00000226977, SNORD9, ASB16-AS1, RPS3A, SPAG1, RGL2, HMGB3P16, RPS4XP15, AL121910.1, RPL35AP14, FAM90A10P, AL359378.1, KIAA1328, LINC02037, AC119868.2, ENSG00000283151,
CCR6, METTL25, CPA2, AP003174.2, RN7SL361P, SUMO2, H3P3, APOBEC3D, MSN, RNU11, SMIM10L2B, MIR4536-1, GDF11, ZC3H15, RPL7L1P21, ENSG00000251619, DPPA3P6, RNU6ATAC33P, ZNF816-ZNF321P, ENSG00000174912, AF235103.1, ENSG00000223812, RN7SL368P, RN7SL503P, AC093278.2,
TRAV4, ENSG00000230500, TMEM116, ENSG00000269839, LOC728587, MT-TS2, FLJ38576, AC008741.1, SACK1F, AC074327.1, TNFRSF1B, CRISP1, UIMC1, ENSG00000249838, ENSG00000267692, TAS2R10, SRRM1P1, AC145285.3, NAV2-AS5, SNORD54, TG, CALCOCO2, OR7A1P, ENSG00000258996, AP002993.1,
LOC100420122, RPS10P30, LOC646548, AC091180.4, CARS2, PIANP, PPP6R3, AC005609.5, ENSG00000249287, ENSG00000206417, TRAJ52, RFX6, ENSG00000258973, ENSG00000249564, ITM2B, RAB4B, AC104985.2, HEBP2, CRLF2, AP003071.1, ENSG00000256248, EIF2AK3, EPHA5-AS1, SYNJ2BP-COX16, SFRP4,
TIGD5, OR2M4, KRTAP10-6, ENSG00000278045, ENSG00000270435, SUCLG2, AP3B1, RNA5SP105, LOC124900539, ENSG00000279410, AL355472.2, ENSG00000241529, ENSG00000254455, UPB1, POLR2M, BNIP1, LOC124900432, MYCBP2-AS1, ENSG00000258582, Z98200.1, SMR3A, UBAC2, ZNF223, MRPL10, ATP6V1B1-AS1,
RNU6-116P, ENSG00000232624, MTMR9LP, C3, TMEM216, ENSG00000257021, PIGV, POLR2B, RNU6ATAC16P, RHBDL2, GUCA1C, RNA5SP368, UCP1, ENSG00000253569, SNX25, ENSG00000227799, FAM168B, RNU6-1165P, ENSG00000238150, ENSG00000279716, OC90, ENSG00000250770, RPL35AP26, AC012358.3, SERPINB10,
ENSG00000264315, RPL34P17, ASPHD2, FAM240B, AP001267.1, SMYD2, RNU4-37P, RGL4, LOC101928450, KCNA1, MARCHF5, MIR548F4, C5AR1, ENSG00000256987, ENSG00000225082, ABCG1, H1-0, ENSG00000221031, PER1, ENSG00000270897, TM4SF19, FAM225A, C15orf40, ATP10A-DT, ENSG00000276520,
ORC2, ENSG00000250825, ENSG00000228195, MFNG, MIF4GD-DT, MIR16-1, ENSG00000243705, ENSG00000223864, MIR5591, ENSG00000237180, ENSG00000257599, RNU6-1234P, GPER1, MIR1296, GOT1-DT, LINC02596, AC009093.2, ENSG00000234890, ZNF528-AS1, MIR154, ENSG00000184414, SNRNP200, TOMM20, METTL21AP1, ENSG00000279542,
CSRNP2, AP003064.1, RNU6-971P, TUBAP11, SOS1, AL359502.1, ENSG00000261617, ENSG00000234441, ENSG00000224334, MIR6859-4, ENSG00000280778, LINC00658, SUCNR1, SLC66A1LP, RN7SL814P, AL109936.2, CTNNB1, PLXNC1, BRINP3, TPD52, AL135790.1, RAB30, ENSG00000202360, IL6R, TCP11L2,
RN7SKP75, ENSG00000236018, TMEM8B, ENSG00000231715, RPSAP31, AC005096.1, AC012676.4, LAMTOR1, AC121333.1, FOXP4, KCNA7, RN7SL563P, LOC105374428, ZNF784, INKA2, LINC02546, ENSG00000253899, TDG, ZFHX3, NDUFB2, PRAME, ENSG00000224441, RNU6-477P, ENSG00000228340, AP000553.2,
AC109479.3, KRT13, AC090589.2, RNU6-415P, SLC25A22, SBSN, AF241725.1, TSNAX, ENSG00000249582, MICAL1, AC005746.2, RN7SL813P, RPL26P23, ATP8A2, ENSG00000228801, CLK3, AL161757.2, AC012313.5, USH2A, AC004839.2, ENSG00000220343, AC009961.1, LOC100996792, RN7SL633P, RPL31P52,
FN3KRP, ENSG00000254314, RFX3, TNFAIP8, CSTF3, AC026471.5, LHX9, NKX1-1, RNU6-181P, ENSG00000213450, RPEP5, RPL9P11, PGC, CISD3, ENSG00000213122, ARL4C, LINC01746, ENSG00000260170, AC253576.2, AC021739.2, CUX1, SLC25A11, ENSG00000239392, TMEM233, KRT4,
MIR549A, CLCN7, HNRNPA3P8, TPM1, AC002064.1, RNU6-1224P, SLC34A1, RNASEH2C, AC008635.1, EIF3LP1, ACOT1, RPL5P28, METAP2, ZRANB1, CACNA2D2, AC099313.1, AC105362.1, IGHV1-2, IGHD6-13, BSDC1, AC084855.1, ARSFP1, PRRG3, ENSG00000217643, ARHGAP24,
AMER2, ENSG00000270969, HVCN1, TFF3, NMRK2, INAVA, CFAP206, AC005899.5, BATF2, PRAF2, L1CAM, NUTF2P4, RBM34, ENSG00000271560, LOC100420057, ENSG00000178503, HLA-DPA1, ENSG00000258809, TMSB4X, ENSG00000233460, RGS7, MIR665, LOC105375484, MIR4441, LOC105377155,
PNPO, IGHV3-7, MIF4GD, ENSG00000228065, ENSG00000223508, TYRO3, LOC100419830, RPL38, AC084757.2, AC092071.1, ENSG00000228076, MIR3689E, NAF1, TSPAN17, FGFR3P4, OR9A2, WDR54, AL049541.1, LINC01104, ENSG00000260892, AC087045.2, ENSG00000282885, ENSG00000253330, DCST1-AS1, CORIN,
MIR4309, ACADVL, RN7SKP151, CAMTA2, NOVA1, AC005609.2, LINC02868, NEFHP2, LINC01591, OGDH, GRIN3A, ENSG00000255916, AP000911.1, SELENOF, TACR1, IVL, LOC105375344, CYP2C18, MIR3141, ENSG00000172148, GLYCAM1, ENSG00000229107, PIGP, RHOXF1P1, AC112512.1,
ENSG00000270753, STX11, PGGHG, SRPK3, SNORD70, TMEM38BP1, TIMM50, AL691459.1, CTIF, ENSG00000266441, TSPAN8, AC008825.1, AMMECR1L, ENSG00000267416, RPL19, ENSG00000236153, ZAP70, SNHG17, CSF2RBP1, SPRY3, AL035404.2, AL513523.3, GOT1L1, ZNF79, ENSG00000274150,
AC016382.1, NHP2, ERVFRD-1, AC114954.1, AC087501.2, GNG10, POP4, IFFO2, MFF-DT, ENSG00000234911, AQP2, PPFIA1, ASS1P14, AL121845.4, SYT2, MIR4760, ENSG00000206145, ENSG00000259848, PIGT, CAGE1, ENSG00000233313, ENSG00000266296, ENSG00000214161, LOC400036, RNU4-91P,
TRBV28, UBE2M, IL5RA, ARL5C, BCL2A1, TRAJ8, ZBED4, KCNA2, ZIC3, TEDDM1, STON1-GTF2A1L, SEL1L3, LOC100420803, RHBDL1, TET2, PLCB3, BHLHE41, OR6D1P, RCOR1, RPS27A, AC093810.1, ENSG00000229723, ENSG00000171714, AC135178.2, ENSG00000226604,
MYH14, ENSG00000258746, AL133372.2, ENSG00000213144, ENSG00000283402, LRRC55, SNTB1, B3GAT1-DT, ENSG00000259418, YWHAG, SERPINB3, RN7SL491P, ENSG00000223458, CIR1P2, ENSG00000278650, RMI2, STX19, BIN3, ABCC4, ENSG00000224783, GPR158, PDE7A, DPP9-AS1, NKAPP1, GIPC1

Factor: AR (androgen receptor)
